Organism: Danio rerio
Source: FishEnrichr library KEGG 2019
Set type: genes taking part in a curated pathway

Genes (181):
ackr3b ackr4a ackr4b acvr1ba acvr1c acvr1l acvr2aa acvr2ba amh bmp10 bmp15 bmp16 bmp2b bmp3 bmp4 bmp5 bmp6 bmp7a bmp7b bmp8a bmpr1aa bmpr1ab bmpr1ba bmpr1bb bmpr2a
bmpr2b ccl19b ccl20a.3 ccl20b ccl25a ccl25b ccl27a ccl27b ccl38.6 ccl39.1 ccl39.6 ccr11.1 ccr2 ccr6a ccr6b ccr7 ccr9a ccr9b cd27 cd40 cd40lg clcf1 cntfr crfb16 crfb2
crfb4 csf1a csf1ra csf1rb csf2rb csf3r cxcl11.1 cxcl12a cxcl12b cxcl13 cxcl14 cxcl8a cxcl8b.3 cxcr2 cxcr3.1 cxcr3.2 cxcr4a cxcr4b cxcr5 eda edar epoa epob epor fas
faslg gdf10a gdf10b gdf11 gdf2 gdf3 gdf5 gdf6a gdf6b gdf7 gdf9 gh1 ghra hdr ifng1 ifngr1l ifnphi1 ifnphi3 il10 il10rb il11a il11ra il12a il12ba il12rb1
il12rb2 il13ra1 il13ra2 il15 il16 il17a/f1 il17a/f3 il17c il17d il17ra1a il17rc il1b il1rap il1rl1 il20 il20ra il21 il21r.1 il22 il2rb il2rga il2rgb il34 il4 il4r.2
il6 il6r il6st il7r inha inhbab inhbb lepa lepb lepr lifra m17 mpl mstnb ndr1 ngfb ngfra ngfrb nradd osmr prl2 prlra relt si:ch211-207g17.3 spaw
tgfb1a tgfb1b tgfb2 tgfb3 tgfbr1a tgfbr1b tgfbr2b tgfbr2l thpo tnfa tnfb tnfrsf11a tnfrsf13b tnfrsf18 tnfrsf19 tnfrsf1a tnfrsf1b tnfrsf21 tnfrsf9a tnfrsf9b tnfsf10 tnfsf12 tnfsf13 tnfsf13b tnfsf14a
xcr1a.1 xcr1b.1 xcr1b.2 zgc:153759 zmp:0000000936 zmp:0000001127

Gene set: Cytokine-cytokine receptor interaction
